taf-1 (Bromo domain-containing protein;Transcription initiation factor TFIID subunit 1)
Caenorhabditis elegans, TransmiR v3, ChIP-seq

Level 1: binding at a predicted promoter (11):
- cel-mir-1830
- cel-mir-53
- cel-mir-249
- cel-mir-58a
- cel-mir-52
- cel-mir-356a
- cel-mir-230
- cel-mir-75
- cel-mir-239a
- cel-mir-51
- cel-mir-4813

Level 2: binding at a promoter supported by high-throughput data (10):
cel-mir-2215 cel-mir-54 cel-mir-66 cel-mir-65 cel-mir-64 cel-mir-55 cel-mir-229 cel-mir-73 cel-mir-56 cel-mir-74
